# sperm flagellum assembly

Organism: Sus scrofa
Source: Gene Ontology annotations
Aspect: biological process
Evidence codes: IBA biological aspect of ancestor; IEA electronic annotation

The assembly and organization of the sperm flagellum, the microtubule-based axoneme and associated structures that are part of a sperm flagellum (or cilium).

Genes annotated directly (2):
- CFAP61 (cilia and flagella associated protein 61): involved in, IBA
- DNAH12 (dynein axonemal heavy chain 12): involved in, IBA

Genes annotated directly: involved in, IEA (10):
DZIP1, CCDC146, RSPH6A, CFAP54, LRRC46, DNALI1, IFT81, PFN4, CFAP58, CCDC181

Further genes annotated to more specific terms (24):
DNAH1, DRC7, CFAP20, TPGS1, ARMC12, TTLL5, GK2, CFAP157, CFAP97D1, DNAH3, CFAP44, CFAP43, CFAP206, CEP131, SPEF2, DRC9, MNS1, BBOF1, ZMYND12, VDAC3, TTLL1, CFAP65, MEIG1, TBC1D21

Identifier: GO:0120316
Parent terms: is a developmental process involved in reproduction; is a motile cilium assembly; part of spermatid development; part of flagellated sperm motility
Child terms with annotated genes: sperm axoneme assembly (24); sperm mitochondrial sheath assembly (6)
